Organism: Homo sapiens
Source: Probes & Drugs

Targets (22):
- EPM2A (EPM2A glucan phosphatase, laforin): biochemical pActivity 4.91
- PTPN5 (protein tyrosine phosphatase non-receptor type 5): biochemical pActivity 5.4
- PTPN3 (protein tyrosine phosphatase non-receptor type 3): biochemical pActivity 5.97
- UBLCP1 (ubiquitin like domain containing CTD phosphatase 1): biochemical pActivity 5.01
- PTPN21 (protein tyrosine phosphatase non-receptor type 21): biochemical pActivity 5.07
- DUSP23 (dual specificity phosphatase 23): biochemical pActivity 5.64
- DUSP3 (dual specificity phosphatase 3): biochemical pActivity 5.5
- SSU72 (SSU72 homolog, RNA polymerase II CTD phosphatase): biochemical pActivity 5.89
- CDC14A (cell division cycle 14A): biochemical pActivity 4.8
- PTPN14 (protein tyrosine phosphatase non-receptor type 14): biochemical pActivity 5.28
- PTPN11 (protein tyrosine phosphatase non-receptor type 11): biochemical pActivity 6.7; cellular pActivity 6.7
- PTPRS (protein tyrosine phosphatase receptor type S): biochemical pActivity 5.07
- PTPA (protein phosphatase 2 phosphatase activator): biochemical pActivity 5.96
- PTPRG (protein tyrosine phosphatase receptor type G): biochemical pActivity 5.62
- ACP1 (acid phosphatase 1): biochemical pActivity 5.63
- DUSP10 (dual specificity phosphatase 10): biochemical pActivity 5.54
- PTPN1 (protein tyrosine phosphatase non-receptor type 1): biochemical pActivity 5.64
- PTPRM (protein tyrosine phosphatase receptor type M): biochemical pActivity 5.48
- INPPL1 (inositol polyphosphate phosphatase like 1): biochemical pActivity 6.7
- PTPN6 (protein tyrosine phosphatase non-receptor type 6): biochemical pActivity 5.84
- PTPN22 (protein tyrosine phosphatase non-receptor type 22): biochemical pActivity 5.98
- PTPN7 (protein tyrosine phosphatase non-receptor type 7): biochemical pActivity 5.99

Compound: BDBM50054344
